Organism: Danio rerio
Source: Gene Ontology annotations
Aspect: biological process
Evidence codes: IBA biological aspect of ancestor; IDA direct assay; IEP expression pattern

Genes annotated directly (14):
- asic2 (acid sensing ion channel subunit 2): acts upstream of or within, IEP PMID:28265462
- asic4b (acid sensing ion channel subunit family member 4b): acts upstream of or within, IEP PMID:28265462
- bcl3 (BCL3 transcription coactivator): acts upstream of or within, IEP PMID:28265462
- cnn2 (calponin 2): acts upstream of or within, IEP PMID:28265462
- cyp19a1b (cytochrome P450 family 19 subfamily A member 1b): acts upstream of or within, IDA PMID:15803511; IDA PMID:18041942
- gimap (GTPase, IMAP family member): acts upstream of or within, IEP PMID:28265462
- golm1 (golgi membrane protein 1): acts upstream of or within, IEP PMID:28265462
- jund (JunD proto-oncogene, AP-1 transcription factor subunit): involved in, IBA
- nptna (neuroplastin a): acts upstream of or within, IEP PMID:28265462
- paqr7a (progestin and adipoQ receptor family member VII, a): involved in, IBA
- paqr7b (progestin and adipoQ receptor family member VII, b): acts upstream of or within, IDA PMID:16899559 | involved in, IBA
- sox21a (SRY-box transcription factor 21a): acts upstream of or within, IEP PMID:28265462
- spata18 (spermatogenesis associated 18): acts upstream of or within, IEP PMID:28265462
- zgc:175135 (zgc:175135): acts upstream of or within, IEP PMID:28265462

Further genes annotated to more specific terms (25):
esrrb hnf4g esr2b sstr2a crhr1 esr1 src esrrga abhd2b esrrgb rxrba rxraa rxrga esr2a hamp nr1i2 esrra mc2r rxrgb cyp2k22 rxrab abhd2a gper1 rxrbb rwdd1

GO term: response to steroid hormone
Any process that results in a change in state or activity of a cell or an organism (in terms of movement, secretion, enzyme production, gene expression, etc.) as a result of a steroid hormone stimulus.
Identifier: GO:0048545
Synonyms: response to steroid hormone stimulus
Parent terms: is a response to hormone; is a response to lipid
Child terms with annotated genes: response to corticosteroid (4); response to progesterone (4); cellular response to steroid hormone stimulus (24)
